Structure: embryo (part 4 of 14)
Species: Mus musculus
Database: Alliance of Genome Resources curated wild-type expression
Identifier: EMAPA:16039
Parent terms: part of mouse; part of conceptus
Child terms with annotated genes: inner cell mass (905); epiblast (183); body cavity or lining (927); embryo endoderm (455); embryo ectoderm (9608); embryo mesoderm (699); primitive streak (356); organ system (15380); branchial arch (1549); tail bud (85); epithelium (5537); mesendoderm (34); connective tissue (2614); organ (14810); embryo mesenchyme (4473); body region (13315)
Aspect: anatomical structure
Further genes annotated only to more specific terms: 9537

Genes expressed here, continued:
- Pacsin2: (TS15, western) PMID:26884322
- Ca8: (TS23, northern) PMID:12531530; (TS23, RT-PCR) PMID:12531530; 3 more
- Ccdc117: (TS20, RNA in situ) PMID:30742009
- Rcor2: (TS10, RNA in situ) PMID:11578870; (TS13, RNA in situ) PMID:11578870
- Cyp2g1: (TS23, RT-PCR) PMID:12745259; (TS25, RT-PCR) PMID:12745259
- Rpl7l1: (TS11, RNA in situ) PMID:18973680; (TS13, RNA in situ) PMID:18973680; 1 more
- Cyct: (TS15, RT-PCR) PMID:26576615
- Mir9-1: (TS16, RT-PCR) PMID:17597072; (TS17, RNA in situ) PMID:16369549; 1 more
- Hnrnpu: (TS11, RNA in situ) PMID:14613977; (TS09, RNA in situ) PMID:14613977
- Dux: (TS20, RT-PCR) PMID:17668377; (TS10, RT-PCR) PMID:17668377
- Dnd1: (TS15, RNA in situ) PMID:15902260; (TS23, western) PMID:17291453; 2 more
- Dpf2: (TS13, northern) PMID:10602997
- Slc7a5: (TS19, RT-PCR) PMID:19193433; (TS15, RT-PCR) PMID:19193433
- Pdk3: (TS24, RNA in situ) PMID:15226823
- Vezt: (TS20, knock-in reporter) PMID:24194600
- Chek1: (TS11, western) PMID:22448250; (TS11, RT-PCR) PMID:22448250
- Nfe2l1: (TS15, RT-PCR) PMID:11025215; (TS17, RT-PCR) PMID:11025215; 5 more
- Cd59b: (TS18, RT-PCR) PMID:11471050; (TS20, immunohistochemistry) PMID:11471050; 3 more
- H4c4: (TS23, RT-PCR) PMID:21605641; (TS17, RT-PCR) PMID:21605641; 3 more
- Dexi: (TS23, RNA in situ) PMID:21267068
- Csnk2b: (TS17, western) PMID:17954558; (TS19, RNA in situ) PMID:8184654; 8 more
- Gdf7: (TS25, RT-PCR) PMID:15342483
- Rabggtb: (TS17, RNA in situ) PMID:9031634; (TS17, RNA in situ) PMID:7544156; 16 more
- Adh7: (TS13, RNA in situ) PMID:8621625; (TS15, RNA in situ) PMID:8621625; 1 more
- Washc2: (TS11, RT-PCR) PMID:9811942
- Myl2: (TS15, RT-PCR) PMID:12781968; (TS15, RT-PCR) PMID:17222401; 8 more
- Bnip3: (TS15, RT-PCR) PMID:19703439; (TS17, RNA in situ) PMID:15979417; 1 more
- Vps52: (TS16, RT-PCR) PMID:15112104; (TS09, RT-PCR) PMID:15112104
- Smurf2: (TS13, RNA in situ) PMID:19379695; (TS11, RNA in situ) PMID:19379695; 4 more
- Zfp462 (zinc finger protein 462): (TS19, RT-PCR) PMID:17207666; (TS17, RT-PCR) PMID:17207666; 9 more
- Eva1c (eva-1 homolog C): (TS15, RT-PCR) PMID:12466854; (TS20, RT-PCR) PMID:12466854; 2 more
- Liat1 (ligand of ATE1): (TS20, knock-in reporter) PMID:24194600
- Gabrb3: (TS23, northern) PMID:8389469; (TS24, northern) PMID:8389469; 1 more
- Dleu2: (TS10, northern) PMID:11161783; (TS25, RNA in situ) PMID:15188451; 4 more
- Pkm: (TS23, RNA in situ) PMID:21267068; (TS22, RNA in situ) PMID:17626619; 1 more
- Dtna: (TS13, immunohistochemistry) PMID:15261837
- Elovl1: (TS25, RT-PCR) PMID:21574244; (TS18, RT-PCR) PMID:21574244; 2 more
- Esam: (TS21, RNA in situ) PMID:11279107; (TS09, RT-PCR) PMID:18061570; 8 more
- Asprv1: (TS24, northern) PMID:16837463; (TS26, northern) PMID:16837463; 2 more
- Dll3: (TS19, northern) PMID:9272948; (TS09, RNA in situ) PMID:9272948; 4 more
- Ccn4: (TS11, RT-PCR) PMID:20637190
- Ptms: (TS20, knock-in reporter) PMID:24194600
- Thpo: (TS21, RT-PCR) PMID:12393382; (TS16, RT-PCR) PMID:12393382; 4 more
- Adra2b: (TS22, RNA in situ) PMID:9415717; (TS15, RT-PCR) PMID:12764077; 2 more
- Chac1: (TS13, RT-PCR) PMID:20637498
- Egf: (TS23, RT-PCR); (TS18, immunohistochemistry) PMID:1728582
- Igf2: (TS18, RNase protection) PMID:8001817; (TS13, northern) PMID:9887097; 65 more
- Robo3: (TS21, northern) PMID:10049565; (TS19, RNA in situ) PMID:10049565; 4 more
- Gata3un: (TS10, RT-PCR) PMID:28819115; (TS25, RT-PCR) PMID:28819115; 2 more
- Nfib: (TS22, RNA in situ) PMID:9056636; (TS20, RNA in situ) PMID:9056636
- Thap1: (TS17, western) PMID:39952963
- Hsd3b3: (TS15, western) PMID:9075693
- Hopx: (TS12, RT-PCR) PMID:18061570; (TS08, RT-PCR) PMID:18061570; 6 more
- Sytl3: (TS10, RT-PCR) PMID:11327731; (TS10, RT-PCR) PMID:11243866; 6 more
- Slc22a1: (TS23, RNA in situ) PMID:21267068
- Mir7b: (TS17, RNA in situ) PMID:16369549; (TS15, RNA in situ) PMID:16369549
- Erich2: (TS12, RNA in situ) PMID:22008794; (TS14, RNA in situ) PMID:22008794
- Vegfc: (TS23, northern) PMID:9012504; (TS18, northern) PMID:9012504; 4 more
- Gla: (TS17, RT-PCR) PMID:18425126; (TS23, RT-PCR); 1 more
- Rpl7: (TS20, RNA in situ) PMID:15953540; (TS26, RNA in situ) PMID:15953540; 1 more
- Fanca: (TS23, northern) PMID:10936049; (TS22, northern) PMID:11918676; 6 more
- Gpx3: (TS19, western) PMID:21948268; (TS21, western) PMID:21948268; 22 more
- Mir135a-2 (microRNA 135a-2): (TS15, RNA in situ) PMID:16369549; (TS17, RNA in situ) PMID:16369549
- Ptch2: (TS13, RT-PCR) PMID:9858693; (TS20, RT-PCR) PMID:9858693; 4 more
- Tead3: (TS14, northern) PMID:9169843; (TS12, northern) PMID:8920920; 7 more
- Smyd1: (TS22, northern) PMID:16805913; (TS14, RT-PCR) PMID:27217161
- Slc6a12: (TS23, RT-PCR)
- Apoa2: (TS19, RNA in situ) PMID:26238476
- Bik: (TS14, western) PMID:30655546
- Cacna1c: (TS26, western) PMID:21832054
- Sub1: (TS13, RNA in situ) PMID:18973680; (TS11, RNA in situ) PMID:18973680
- Tbx6: (TS12, RNA in situ) PMID:19539783; (TS13, RT-PCR) PMID:31888956; 9 more
- Gns: (TS20, RNA in situ) PMID:20503373; (TS22, RNA in situ) PMID:20503373
- Zfp639: (TS24, RNA in situ) PMID:15226823
- Aim2: (TS20, RNA in situ) PMID:39555938
- Setd1b: (TS09, knock-in reporter) PMID:24550110; (TS13, knock-in reporter) PMID:24550110; 1 more
- Atoh1: (TS18, northern) PMID:8872459; (TS24, knock-in reporter) PMID:19782676; 3 more
- Gata2: (TS11, RT-PCR) PMID:19801444; (TS11, RT-PCR) PMID:16461905; 9 more
- Adrb1: (TS12, RT-PCR) PMID:11448841
- Plpp7: (TS20, RNA in situ) PMID:33514739
- Trh: (TS09, RNA in situ) PMID:17849455; (TS11, RT-PCR) PMID:17849455; 4 more
- Gnb1: (TS17, RT-PCR) PMID:20186915; (TS23, RT-PCR)
- Etv6 (ets variant 6): (TS15, RT-PCR) PMID:9250681; (TS13, RNA in situ) PMID:9250681; 6 more
- Norad: (TS13, RNA in situ) PMID:18973680; (TS11, RNA in situ) PMID:18973680
- Cdk13: (TS15, RNA in situ) PMID:24999027; (TS13, RNA in situ) PMID:24999027; 2 more
- Mep1a: (TS25, northern) PMID:11267665; (TS18, northern) PMID:11267665; 1 more
- Pcdh18: (TS17, RT-PCR) PMID:19538749; (TS21, RNA in situ) PMID:11716507
- St6gal1 (beta galactoside alpha 2,6 sialyltransferase 1): (TS23, RT-PCR) PMID:12966079; (TS12, RT-PCR) PMID:10381338; 3 more
- Nono: (TS23, RNA in situ) PMID:21267068
- Laptm5: (TS23, RT-PCR)
- Prdm14: (TS20, RT-PCR) PMID:19043588; (TS11, RT-PCR) PMID:19043588; 11 more
- Cers5: (TS20, knock-in reporter) PMID:24194600
- Msx3: (TS19, northern) PMID:8887328; (TS15, RT-PCR) PMID:27026076
- Slc11a2: (TS15, RT-PCR) PMID:16787915; (TS23, RNA in situ) PMID:21267068
- Vegfb: (TS22, RNA in situ) PMID:8602835; (TS21, RT-PCR) PMID:10340753; 5 more
- Cables1: (TS23, northern) PMID:10896159; (TS10, northern) PMID:10896159; 2 more
- Tcerg1: (TS19, northern) PMID:11003711; (TS17, RNA in situ) PMID:11003711
- Pebp1 (phosphatidylethanolamine binding protein 1): (TS20, western) PMID:23416466
- Pde1c: (TS23, RT-PCR)
- Cdkl5 (cyclin dependent kinase like 5): (TS15, immunohistochemistry) PMID:16330482; (TS11, immunohistochemistry) PMID:16330482
- Acta1: (TS12, immunohistochemistry) PMID:1893870; (TS15, northern) PMID:9887097; 3 more
- Hmces: (TS15, RT-PCR) PMID:29020633
- Rtf1: (TS24, RNA in situ) PMID:15226823
- Eif5: (TS24, RNA in situ) PMID:15226823
- 1700088E04Rik: (TS20, knock-in reporter) PMID:24194600
- Taf4: (TS11, immunohistochemistry) PMID:27026076; (TS09, RNA in situ) PMID:27026076; 3 more
- Psmf1: (TS20, knock-in reporter) PMID:24194600
- Ppy: (TS24, RT-PCR) PMID:10078553; (TS22, RT-PCR) PMID:10078553; 1 more
- Foxd4: (TS20, RNase protection) PMID:7689224; (TS22, RNase protection) PMID:7689224; 7 more
- Tnn (tenascin N): (TS25, northern) PMID:17395156; (TS23, northern) PMID:17395156
- Copa: (TS15, RNA in situ) PMID:11401431; (TS17, RNA in situ) PMID:11401431; 3 more
- Wfikkn2: (TS15, RT-PCR) PMID:31960486; (TS20, RNA in situ) PMID:22937083; 5 more
- Msc: (TS22, RNase protection) PMID:9767165; (TS22, northern) PMID:9767165
- Pim3 (Pim3, proto-oncogene, serine/threonine kinase): (TS22, RNA in situ) PMID:10713710; (TS24, northern) PMID:15199164
- Gli1: (TS13, knock-in reporter) PMID:12361967; (TS19, northern) PMID:8150204; 39 more
- Trp53: (TS13, western) PMID:18206965; (TS15, RT-PCR) PMID:31276534; 39 more
- Siah2: (TS12, RNA in situ) PMID:22008794
- Exosc3: (TS09, RT-PCR) PMID:37940010; (TS11, RT-PCR) PMID:37940010; 1 more
- Eif3c: (TS15, western) PMID:34752747; (TS19, RT-PCR) PMID:34752747; 1 more
- Bin3: (TS17, RNA in situ) PMID:12533789
- Nos3: (TS23, RT-PCR); (TS19, RT-PCR) PMID:18556578; 2 more
- Akirin1: (TS11, RNA in situ) PMID:18973680; (TS13, RNA in situ) PMID:18973680
- Fbxo33: (TS15, RT-PCR) PMID:29020633
- Upf1: (TS10, northern) PMID:11152657; (TS25, northern) PMID:11152657; 3 more
- Elovl6: (TS23, RNA in situ) PMID:21267068
- Ebp: (TS20, northern) PMID:11471053
- Pla2g12a: (TS16, RT-PCR) PMID:11278438; (TS18, RT-PCR) PMID:11278438; 1 more
- Mad2l2 (MAD2 mitotic arrest deficient-like 2): (TS11, RT-PCR) PMID:24356953; (TS13, RT-PCR) PMID:23463509; 1 more
- Prnd: (TS22, RT-PCR) PMID:10525406
- Creb1: (TS17, RT-PCR) PMID:19538749
- Gdap6: (TS10, RT-PCR) PMID:10217254; (TS20, RT-PCR) PMID:10217254
- Sox7: (TS10, RT-PCR) PMID:19801444; (TS15, RNA in situ) PMID:25336743; 4 more
- Ssc5d: (TS22, RT-PCR) PMID:21217009; (TS14, RT-PCR) PMID:21217009
- Rabep1: (TS19, RT-PCR) PMID:12119113; (TS22, RT-PCR) PMID:12119113
- Plcg2: (TS15, western) PMID:11744703; (TS13, RT-PCR) PMID:11744703
- Maob: (TS13, RT-PCR) PMID:21697081; (TS17, RT-PCR) PMID:21697081; 10 more
- Cemip: (TS23, northern) PMID:11247670; (TS25, northern) PMID:11247670; 2 more
- Fermt3: (TS24, RT-PCR) PMID:16876785; (TS26, RT-PCR) PMID:16876785; 9 more
- Dennd1a (DENN domain containing 1A): (TS15, RNA in situ) PMID:30884041; (TS19, western) PMID:30884041; 3 more
- Smap1: (TS11, immunohistochemistry) PMID:26296315
- Dlat: (TS17, western) PMID:31042466
- Rbpj: (TS15, western) PMID:9102301; (TS17, western) PMID:9102301; 10 more
- Gdf5: (TS25, RT-PCR) PMID:15342483
- Cops5 (COP9 signalosome subunit 5): (TS15, northern) PMID:15183309; (TS15, RNA in situ) PMID:15183309; 6 more
- Tbp: (TS13, RT-PCR) PMID:8626013; (TS24, RNA in situ) PMID:15226823; 7 more
- Dach2: (TS23, northern) PMID:11287190; (TS22, northern) PMID:11287190; 7 more
- Pitx3: (TS20, knock-in reporter) PMID:24194600; (TS23, RT-PCR) PMID:10861284; 2 more
- Tgfbr2: (TS23, RNase protection) PMID:8541216; (TS23, RT-PCR) PMID:9879710; 17 more
- Traf2: (TS13, northern) PMID:9507120; (TS23, northern) PMID:9507120; 8 more
- Cox4i1: (TS23, RNA in situ) PMID:21267068; (TS20, western) PMID:21613372; 7 more
- Dpysl2: (TS25, northern) PMID:9555025; (TS23, northern) PMID:9555025; 3 more
- Ifna1: (TS19, RT-PCR) PMID:25456137
- Sh3tc2: (TS20, knock-in reporter) PMID:24194600; (TS15, RT-PCR) PMID:26576615
- Hcrtr2: (TS23, RT-PCR) PMID:15256537; (TS25, RT-PCR) PMID:15256537; 2 more
- Tmem222: (TS20, knock-in reporter) PMID:24194600
- Gtsf1l: (TS11, RT-PCR) PMID:26930067
- Coro7: (TS23, northern) PMID:15327992; (TS07, northern) PMID:15327992
- Rffl (ring finger and FYVE like domain containing protein): (TS22, RT-PCR) PMID:12383505; (TS17, RT-PCR) PMID:12383505
- Gnas: (TS15, RT-PCR) PMID:29020633; (TS15, western) PMID:32392211
- Actrt3: (TS20, knock-in reporter) PMID:24194600
- Napg: (TS11, RNA in situ) PMID:18973680; (TS13, RNA in situ) PMID:18973680
- Marchf3: (TS13, RNA in situ) PMID:22008794
- Rab43: (TS20, knock-in reporter) PMID:24194600
- Myo3b: (TS20, knock-in reporter) PMID:24194600
- Cyp26c1: (TS26, RNA in situ) PMID:12915310
- Ptpn11: (TS20, RNA in situ) PMID:8096088; (TS21, northern) PMID:8096088; 15 more
- Drc8: (TS19, RNA in situ) PMID:26238476; (TS17, RNA in situ) PMID:26238476
- Ccbe1: (TS12, RNA in situ) PMID:22252499; (TS14, RNA in situ) PMID:22252499; 3 more
- Foxi2: (TS20, knock-in reporter) PMID:24194600
- Cdh15: (TS25, western) PMID:7881128
- Amer3: (TS17, RT-PCR) PMID:20503382
- Wnk1: (TS22, RNA in situ) PMID:34384519
- Myl4: (TS19, RNA in situ) PMID:26238476; (TS13, RT-PCR) PMID:9162005; 2 more
- Clec10a: (TS24, western) PMID:9613827; (TS22, western) PMID:9613827; 10 more
- Colec10: (TS26, RT-PCR) PMID:12450124; (TS24, RT-PCR) PMID:12450124; 3 more
- C6: (TS11, RT-PCR) PMID:20637190
- Uchl1: (TS15, immunohistochemistry) PMID:7600671
- Daam1: (TS13, RNA in situ) PMID:15533824; (TS11, RNA in situ) PMID:15533824; 2 more
- Sec24c: (TS13, RNA in situ) PMID:20215345; (TS17, RNA in situ) PMID:20215345
- Slitrk6: (TS25, northern) PMID:14550773; (TS22, northern) PMID:14550773; 9 more
- Lrfn2: (TS21, northern) PMID:16828986; (TS24, northern) PMID:16828986; 6 more
- Cndp2: (TS17, RNA in situ) PMID:12533789
- Ddx50: (TS23, RNA in situ) PMID:21267068
- Tcf4: (TS17, northern) PMID:8978694; (TS23, northern) PMID:8978694; 5 more
- Opa1: (TS15, RNA in situ) PMID:19609448
- Aldh1a3: (TS20, knock-in reporter) PMID:24194600
- Degs1: (TS17, RNA in situ) PMID:9817915; (TS20, RNA in situ) PMID:9817915; 1 more
- Cx3cr1: (TS23, RNA in situ) PMID:21267068
- Scmh1: (TS25, northern) PMID:10653359; (TS18, northern) PMID:10653359; 5 more
- Tpgs2: (TS20, knock-in reporter) PMID:24194600
- Gab1 (growth factor receptor bound protein 2-associated protein 1): (TS20, western) PMID:30154213
- Tmem129: (TS20, knock-in reporter) PMID:24194600
- Raet1a: (TS22, northern) PMID:8882725; (TS18, northern) PMID:8882725; 1 more
- Ttc28: (TS25, northern) PMID:23036704; (TS23, northern) PMID:23036704; 2 more
- Sgsm3: (TS23, northern) PMID:17509819; (TS18, northern) PMID:17509819; 2 more
- Lingo1: (TS15, RT-PCR) PMID:18297755; (TS22, RT-PCR) PMID:18297755; 4 more
- Cbx1: (TS13, northern); (TS13, RNA in situ) PMID:1708124
- Prkci (protein kinase C, iota): (TS17, RNA in situ) PMID:16931174; (TS15, RT-PCR) PMID:16931174; 15 more
- Nsa2: (TS08, RNA in situ) PMID:14613977; (TS10, RNA in situ) PMID:14613977
- Mir181d: (TS09, RT-PCR) PMID:23390484
- B9d1: (TS15, RT-PCR) PMID:27340223; (TS15, RT-PCR) PMID:21763481
- Tfap2c: (TS17, RNA in situ) PMID:20510229; (TS15, RT-PCR) PMID:16672719
- Rnaseh2c: (TS24, RNA in situ) PMID:15226823; (TS13, immunohistochemistry) PMID:22579044; 2 more
- Ing2: (TS20, knock-in reporter) PMID:24194600
- Fabp4 (fatty acid binding protein 4, adipocyte): (TS21, RT-PCR) PMID:19047629
- Cdk14: (TS20, northern) PMID:9547506
- Actn2 (actinin alpha 2): (TS23, RT-PCR) PMID:15072553; (TS18, RT-PCR) PMID:15072553; 2 more
- Atxn3: (TS19, immunohistochemistry) PMID:15233999; (TS23, immunohistochemistry) PMID:15233999; 3 more
- Dync1h1: (TS20, RT-PCR) PMID:16309881; (TS24, RT-PCR) PMID:16309881
- Lamc1: (TS11, immunohistochemistry) PMID:15895400; (TS16, RT-PCR) PMID:23472759; 2 more
- Afg1l: (TS15, RT-PCR) PMID:12079282; (TS26, RT-PCR) PMID:12079282; 2 more
- Macir: (TS20, knock-in reporter) PMID:24194600
- Bicd1: (TS25, northern) PMID:9367685; (TS21, northern) PMID:9367685; 3 more
- Med22: (TS11, RT-PCR) PMID:12566387
- Slc25a32: (TS16, RT-PCR) PMID:29666258; (TS19, RT-PCR) PMID:35727412
- Klf11: (TS10, northern) PMID:14697507
- Celf6: (TS11, RNA in situ) PMID:27512039; (TS15, RNA in situ) PMID:27512039; 1 more
- Stt3a: (TS13, RNA in situ) PMID:18973680; (TS11, RNA in situ) PMID:18973680
- Cd14 (CD14 antigen): (TS23, RT-PCR)
- P3h3: (TS19, RNA in situ) PMID:18798549; (TS15, RNA in situ) PMID:18798549; 7 more
- Tfb2m: (TS23, RT-PCR)
- Epb41l1 (erythrocyte membrane protein band 4.1 like 1): (TS20, knock-in reporter) PMID:24194600
- Med26: (TS15, RT-PCR) PMID:19362612; (TS17, RT-PCR) PMID:19362612
- Prkcq: (TS23, RT-PCR)
- Acta2 (actin alpha 2, smooth muscle, aorta): (TS16, immunohistochemistry) PMID:19437030; (TS14, immunohistochemistry) PMID:37382373; 10 more
- Wnt2b: (TS15, RNA in situ) PMID:9545553; (TS19, RNA in situ) PMID:35831952; 9 more
- Ift140: (TS15, RT-PCR) PMID:27340223; (TS19, RT-PCR) PMID:25294941
- Rfxap: (TS19, RT-PCR) PMID:15899870
- Nme4: (TS12, RT-PCR) PMID:24587121; (TS12, western) PMID:24587121; 1 more
- Hdac7: (TS26, RT-PCR) PMID:16109736
- Cdc25a: (TS25, RNA in situ) PMID:7635051; (TS17, RNA in situ) PMID:7635051; 9 more
- Cib2: (TS20, knock-in reporter) PMID:28663585
- Bicdl1: (TS17, western) PMID:20360680
- Epm2a: (TS25, northern) PMID:11355878
- Ism2: (TS11, RT-PCR) PMID:20637190
- Ca10 (carbonic anhydrase 10): (TS18, RT-PCR) PMID:12531530; (TS25, RT-PCR) PMID:12531530; 4 more
- Zfp207: (TS11, RNA in situ) PMID:18973680; (TS13, RNA in situ) PMID:18973680
- Rpl6: (TS16, northern) PMID:12031506; (TS20, northern) PMID:12031506; 4 more
- Paip2: (TS23, RNA in situ) PMID:21267068
- Slc35d1: (TS23, RNA in situ) PMID:21267068
- Cnr1: (TS23, RT-PCR)
- Cnpy2: (TS11, RNA in situ) PMID:18973680; (TS13, RNA in situ) PMID:18973680
- Hk3: (TS22, RNA in situ) PMID:17626619
- Krt7: (TS11, RT-PCR) PMID:9811942
- Arc: (TS09, RNA in situ) PMID:10727859; (TS13, RNA in situ) PMID:10727859; 1 more
- Hspb1: (TS23, RT-PCR); (TS17, western) PMID:12748967; 5 more
- Hoxb13: (TS13, RT-PCR) PMID:10885747; (TS15, RNA in situ) PMID:10885747; 1 more
- Adm: (TS10, northern) PMID:9808778; (TS25, northern) PMID:9808778; 14 more
- Msx1: (TS17, knock-in reporter) PMID:9256350; (TS14, northern) PMID:2565278; 13 more
- Prox1: (TS15, RNA in situ) PMID:17609113; (TS13, RT-PCR) PMID:7908825; 4 more
- Rest: (TS19, RNA in situ) PMID:7697725
- Nek1: (TS16, RNA in situ) PMID:18827223
- Dtx1: (TS22, RNA in situ) PMID:17953485
- Il10rb: (TS16, northern) PMID:12584606; (TS13, RT-PCR) PMID:12466854; 5 more
- Gnaq: (TS21, western) PMID:16217033; (TS20, western) PMID:16217033; 1 more
- Smad3: (TS19, knock-in reporter) PMID:9753318; (TS14, RNA in situ) PMID:10862745; 1 more
- Paxip1: (TS17, RNA in situ) PMID:12533789
- Ptprcap (protein tyrosine phosphatase receptor type C polypeptide-associated protein): (TS20, northern) PMID:7957956; (TS23, RNA in situ) PMID:7957956; 1 more
- Mir19a: (TS13, RT-PCR) PMID:21660949; (TS15, RNA in situ) PMID:16369549; 2 more
- Rora: (TS23, RT-PCR)
- Neurod6 (neurogenic differentiation 6): (TS22, RNA in situ) PMID:17953485
- Stmn2: (TS17, RNA in situ) PMID:10835627
- Rbp4: (TS21, RT-PCR) PMID:19047629
- Gpsm2: (TS18, northern) PMID:12571286; (TS25, northern) PMID:12571286; 1 more
- Fnta: (TS23, RT-PCR)
- E2f3: (TS26, western) PMID:10853823; (TS19, western) PMID:10853823; 6 more
- Ubqln4: (TS22, northern) PMID:20940304
- Amot: (TS13, RNA in situ) PMID:17576135
- Irs4: (TS25, RT-PCR) PMID:10067860; (TS23, RT-PCR) PMID:10067860
- Abcg1: (TS23, RT-PCR); (TS25, northern) PMID:8703120; 13 more
- Ly96: (TS11, northern) PMID:10891475; (TS19, northern) PMID:10891475; 2 more
- Fbxl3: (TS06, knock-in reporter) PMID:26142281
- Phyhipl: (TS24, RNA in situ) PMID:15226823
- Mir337: (TS20, RT-PCR) PMID:39382697
- Aven: (TS10, RT-PCR) PMID:12971998; (TS25, RT-PCR) PMID:12971998; 2 more
- Tenm2: (TS15, RT-PCR) PMID:26576615
- Cdkn2b: (TS10, northern) PMID:9244355; (TS25, northern) PMID:9244355; 2 more
- Trpc4 (transient receptor potential cation channel, subfamily C, member 4): (TS23, RT-PCR) PMID:16880404
- Ift25: (TS15, RT-PCR) PMID:27340223
- Tpi1: (TS22, RNA in situ) PMID:17626619
- Notch3: (TS25, RT-PCR) PMID:7918097; (TS20, RNA in situ) PMID:9108364; 4 more
- Stil: (TS19, northern) PMID:1922059; (TS15, western) PMID:21245198
- Atp6v0c: (TS26, RT-PCR) PMID:11441017; (TS23, RT-PCR) PMID:11441017; 2 more
- Nabp1: (TS10, RT-PCR) PMID:23459151; (TS25, RT-PCR) PMID:23459151; 2 more
- Mir675: (TS10, RT-PCR) PMID:24532688; (TS15, RT-PCR) PMID:18587395
- Fndc3c1: (TS13, RNA in situ) PMID:17683524
- Hspa4l: (TS23, RT-PCR)
- Lamc3 (laminin gamma 3): (TS16, RT-PCR) PMID:23472759
- Slc50a1: (TS20, knock-in reporter) PMID:24194600
- Eif1b: (TS20, knock-in reporter) PMID:24194600
- Nek3: (TS17, northern) PMID:10393247; (TS22, northern) PMID:10393247
- Oprd1 (opioid receptor, delta 1): (TS24, RNA in situ) PMID:15226823; (TS23, RT-PCR)
- Srm: (TS13, RT-PCR) PMID:18583422; (TS15, RT-PCR) PMID:18583422; 1 more
- Nin: (TS20, knock-in reporter) PMID:24194600
- Kmt2c: (TS21, RT-PCR) PMID:19047629; (TS12, RNA in situ) PMID:16459028; 3 more
- Plk4: (TS23, RT-PCR)
- Cp: (TS23, RT-PCR); (TS20, knock-in reporter) PMID:24194600
- Erbb2: (TS20, RNase protection) PMID:15496447; (TS23, RT-PCR); 4 more
- Cyp7b1 (cytochrome P450, family 7, subfamily b, polypeptide 1): (TS25, RT-PCR) PMID:12745259; (TS23, RT-PCR)
- Ypel1: (TS20, knock-in reporter) PMID:24194600
- Ptma: (TS20, RNA in situ) PMID:8866647; (TS13, RNase protection) PMID:7851522; 7 more
- Tph2: (TS17, RT-PCR) PMID:28031476
- Ntan1: (TS23, RT-PCR)
- Sms: (TS20, northern) PMID:9467015; (TS13, RT-PCR) PMID:18583422; 6 more
- Lrfn3: (TS24, northern) PMID:16828986; (TS25, northern) PMID:16828986; 7 more
- Grm8: (TS23, RT-PCR)
- Atp6v1g2: (TS19, northern) PMID:12527205; (TS19, northern) PMID:12133826; 16 more
- Ndnf: (TS19, RNA in situ) PMID:26238476
- Foxe1: (TS15, RT-PCR) PMID:18003640
- Il34: (TS23, RT-PCR) PMID:20504948; (TS25, RT-PCR) PMID:20504948; 3 more
- Hspa5: (TS17, northern) PMID:16452489; (TS17, northern) PMID:16847323; 19 more
- Als2: (TS21, western) PMID:15686953; (TS21, western) PMID:18558633; 8 more
- Setd4: (TS13, RT-PCR) PMID:12466854; (TS15, RT-PCR) PMID:12466854
- Vac14: (TS11, RT-PCR) PMID:9811942; (TS23, RNA in situ) PMID:21267068
- Satb2: (TS17, RT-PCR) PMID:21549111
- Ccdc28a (coiled-coil domain containing 28A): (TS11, RNA in situ) PMID:18973680; (TS13, RNA in situ) PMID:18973680
- Tmx3: (TS15, RT-PCR) PMID:17551791
- Slc67a1: (TS15, RT-PCR) PMID:10369881; (TS13, RT-PCR) PMID:10369881
- Zfp503: (TS19, RNA in situ) PMID:16169709
- Mir193a: (TS17, RNA in situ) PMID:16369549
- Trim13: (TS15, RT-PCR) PMID:26576615
- Sost: (TS22, knock-in reporter) PMID:23994639; (TS21, knock-in reporter) PMID:23994639; 3 more
- Mir302c: (TS11, RT-PCR) PMID:18710938; (TS13, RT-PCR) PMID:18710938; 1 more
- Klk1b9: (TS18, RT-PCR) PMID:10456837; (TS15, RT-PCR) PMID:10456837; 1 more
- Mycn: (TS25, northern); (TS25, northern) PMID:10381566; 30 more
- Kin: (TS23, RNA in situ) PMID:21267068; (TS20, immunohistochemistry) PMID:2493134
- Smo: (TS20, northern) PMID:16958114; (TS16, RNA in situ) PMID:18827223; 5 more
- Hoxc6: (TS15, RT-PCR) PMID:28188179; (TS15, RT-PCR) PMID:33257809; 15 more
- Alx3: (TS20, knock-in reporter) PMID:11641221; (TS13, RNA in situ) PMID:9676189; 12 more
- Slc3a2: (TS11, knock-in reporter) PMID:21711689; (TS21, northern) PMID:21711689; 5 more
- Pdxk: (TS15, RT-PCR) PMID:12466854; (TS17, RNA in situ) PMID:12466854; 1 more
- Stxbp3: (TS17, western) PMID:15979417
- Tsc22d4: (TS20, northern) PMID:11707329; (TS15, RT-PCR) PMID:11707329; 6 more
- Scaf4: (TS15, RNA in situ) PMID:12466855
- Lat2: (TS23, RT-PCR) PMID:11003705; (TS25, RT-PCR) PMID:11003705; 2 more
- Foxo3 (forkhead box O3): (TS20, knock-in reporter) PMID:24194600; (TS14, western) PMID:23982205
- Bmal1: (TS19, RT-PCR) PMID:35149920; (TS26, RT-PCR) PMID:20352049; 16 more
- Htt: (TS10, RNA in situ) PMID:9502734; (TS15, RNA in situ) PMID:9246489; 5 more
- Asic1: (TS25, northern) PMID:9037075; (TS23, northern) PMID:9037075; 1 more
- Mir219a-1: (TS16, RT-PCR) PMID:17597072; (TS17, RNA in situ) PMID:16369549; 1 more
- Ext2: (TS10, northern) PMID:9232192; (TS23, northern) PMID:9232192; 2 more
- Epha3: (TS19, RNA in situ) PMID:26238476; (TS20, RNA in situ) PMID:23749471; 3 more
- Mrps12: (TS11, RT-PCR) PMID:32987154; (TS13, RT-PCR) PMID:32987154
- P4ha2: (TS19, RT-PCR) PMID:41999892; (TS13, RT-PCR) PMID:41999892; 8 more
- Lyve1: (TS20, immunohistochemistry) PMID:21181199
- Mrpl9: (TS11, RT-PCR) PMID:32987154; (TS13, RT-PCR) PMID:32987154
- Hsp90ab1: (TS15, RNA in situ) PMID:10654595; (TS24, RNA in situ) PMID:15226823; 2 more
- Ptk2: (TS13, western) PMID:7478517; (TS13, western) PMID:7566154; 20 more
- Cck: (TS20, knock-in reporter) PMID:24194600; (TS23, RT-PCR)
- Ung: (TS10, northern) PMID:10871356; (TS23, northern) PMID:10871356; 2 more
- Ddx21: (TS11, RT-PCR) PMID:9811942; (TS17, RNA in situ) PMID:12533789
- Atp5f1a: (TS15, western) PMID:28173120; (TS15, RT-PCR) PMID:28173120
- Nkx6-1: (TS15, RT-PCR) PMID:18003640; (TS17, RNA in situ) PMID:17026983
- Cd47: (TS23, RT-PCR)
- Grtp1 (GH regulated TBC protein 1): (TS24, RNA in situ) PMID:15226823
- Gfra3: (TS25, northern) PMID:9452475; (TS10, northern) PMID:9452475; 2 more
- Slc22a8: (TS18, RT-PCR) PMID:19417012; (TS25, RT-PCR) PMID:19417012; 2 more
- Bsg: (TS13, RNA in situ) PMID:9639355; (TS17, northern) PMID:9559645; 1 more
- Bhmt2: (TS12, RNA in situ) PMID:22008794
- Cts8: (TS15, northern) PMID:11829493; (TS13, northern) PMID:11829493
- Clvs1: (TS15, RNA in situ) PMID:31219639; (TS17, RNA in situ) PMID:31219639; 2 more
- Pcdh1: (TS15, RT-PCR) PMID:18729229; (TS19, RT-PCR) PMID:18729229; 3 more
- Mmp23: (TS23, RT-PCR) PMID:10471791; (TS18, RT-PCR) PMID:10471791; 2 more
- Bex2 (brain expressed X-linked 2): (TS21, knock-in reporter) PMID:25143383
- Dnai1: (TS15, RT-PCR) PMID:27340223
- Pxn: (TS17, western) PMID:24868594; (TS22, western) PMID:24868594; 10 more
- Cyp2c29: (TS10, RT-PCR) PMID:12745259; (TS18, RT-PCR) PMID:12745259
- Ablim1: (TS13, northern) PMID:20487527; (TS13, RT-PCR) PMID:20487527; 2 more
- Raf1: (TS20, RT-PCR) PMID:10704835; (TS23, RT-PCR) PMID:10704835; 12 more
- Rcan3: (TS25, northern) PMID:11080588; (TS10, northern) PMID:11080588; 3 more
- Slc30a2: (TS23, RNA in situ) PMID:21267068
- Klhl32: (TS13, RNA in situ) PMID:22008794
- Cog3: (TS23, RNA in situ) PMID:21267068
- Cdc42: (TS23, RT-PCR)
- Fezf1 (Fez family zinc finger 1): (TS12, RT-PCR) PMID:29992973
- Mir382 (microRNA 382): (TS09, RT-PCR) PMID:23390484
- Slc30a6: (TS23, RNA in situ) PMID:21267068
- Sebox: (TS20, RT-PCR) PMID:10922053; (TS23, northern) PMID:10922053; 10 more
- Evi5: (TS25, northern) PMID:9070650; (TS18, northern) PMID:9070650; 2 more
- Fgd5: (TS16, RNA in situ) PMID:22328776
- Hsd17b12: (TS15, knock-in reporter) PMID:20130115
- Atp5mc3: (TS23, RNA in situ) PMID:21267068; (TS15, western) PMID:28173120
- Syt13: (TS18, RT-PCR) PMID:11171101; (TS23, RT-PCR) PMID:11171101; 2 more
- Prom1: (TS11, RNA in situ) PMID:18973680; (TS13, RNA in situ) PMID:18973680; 1 more
- Pcolce: (TS13, RNA in situ) PMID:18973680; (TS25, northern) PMID:9933570; 4 more
- Tbc1d32: (TS15, knock-in reporter) PMID:20159594; (TS17, western) PMID:20159594
- Bcas3: (TS13, RT-PCR) PMID:16099728; (TS11, RT-PCR) PMID:16099728; 9 more
- Carnmt1: (TS19, RT-PCR) PMID:37612136; (TS19, western) PMID:37612136
- Slc30a1: (TS21, northern) PMID:10952993; (TS23, RNA in situ) PMID:21267068
- 9630002D21Rik: (TS13, RNA in situ) PMID:31784461
- Zfp451: (TS11, RNA in situ) PMID:18973680; (TS13, RNA in situ) PMID:18973680
- Eif4e2: (TS15, western) PMID:30902983; (TS15, RT-PCR) PMID:30902983; 6 more
- Bex1: (TS22, RT-PCR) PMID:10072429; (TS20, RT-PCR) PMID:10072429; 1 more
- Mrps16: (TS13, RT-PCR) PMID:32987154; (TS11, RT-PCR) PMID:32987154
- Agtr2: (TS26, northern) PMID:7477266; (TS26, northern) PMID:7728985; 2 more
- Tec: (TS24, RNase protection) PMID:10343129; (TS17, RNase protection) PMID:10343129
- Tnnt2: (TS12, RT-PCR) PMID:18061570; (TS22, RT-PCR) PMID:16124007; 13 more
- Hdc: (TS14, RNA in situ) PMID:22008794
- Ptprn2: (TS17, northern) PMID:8681804
- Flna: (TS15, immunohistochemistry) PMID:20549728; (TS20, RNA in situ) PMID:10679933; 4 more
- Hba-x: (TS11, RT-PCR) PMID:7589805; (TS15, RT-PCR) PMID:7589805; 5 more
- Wiz: (TS20, western) PMID:27410475
- Hoxa5: (TS23, RT-PCR); (TS17, northern) PMID:3019676; 14 more
- Prdm8: (TS19, RT-PCR) PMID:19050759
- Tle1 (transducin-like enhancer of split 1): (TS13, RNA in situ) PMID:20108349; (TS15, western) PMID:16002402
- Ctrl: (TS14, RT-PCR) PMID:20152175
- Mafg: (TS13, RT-PCR) PMID:11025215; (TS15, RT-PCR) PMID:11025215; 3 more
- Has3: (TS19, northern) PMID:9083017; (TS11, northern) PMID:9083017; 2 more
- Cripto (cripto, EGF-CFC family member): (TS18, northern) PMID:7881126; (TS10, RNA in situ) PMID:28839193; 19 more
- Tcf20: (TS23, RT-PCR) PMID:10995766; (TS10, RT-PCR) PMID:10995766; 6 more
- Irx4: (TS17, RNA in situ) PMID:16870172
- Edf1: (TS10, northern) PMID:11587857; (TS23, northern) PMID:11587857; 2 more
- Tubb5: (TS26, northern) PMID:3839797; (TS21, RT-PCR) PMID:14720510; 6 more
- Exosc7: (TS09, RT-PCR) PMID:37940010; (TS07, RT-PCR) PMID:37940010; 1 more
- Tbr1: (TS19, RT-PCR) PMID:10407135; (TS13, RT-PCR) PMID:10407135; 2 more
- Cftr (CF transmembrane conductance regulator): (TS21, northern) PMID:1377165; (TS23, northern) PMID:1377165; 5 more
- Pgap1: (TS17, northern) PMID:19593386; (TS11, RNA in situ) PMID:19593386; 1 more
- B3galt4: (TS09, RT-PCR) PMID:15112104; (TS16, RT-PCR) PMID:15112104
- Ift172: (TS19, RT-PCR) PMID:25294941; (TS15, RT-PCR) PMID:27340223
- Slc6a6: (TS22, RT-PCR) PMID:17540781; (TS26, RT-PCR) PMID:17153590; 4 more
- Il27ra: (TS06, RT-PCR) PMID:12646495; (TS08, RT-PCR) PMID:12646495
- Mrpl46: (TS13, RT-PCR) PMID:32987154; (TS11, RT-PCR) PMID:32987154
- Exosc8: (TS07, RT-PCR) PMID:37940010; (TS11, RT-PCR) PMID:37940010; 2 more
- Spint2: (TS13, knock-in reporter) PMID:19592578; (TS13, RNA in situ) PMID:18973680; 2 more
- Zdhhc15: (TS17, RT-PCR) PMID:18425126
- Lpcat4: (TS23, RNA in situ) PMID:21267068
- Galnt17 (polypeptide N-acetylgalactosaminyltransferase 17): (TS22, RNA in situ) PMID:7808217
- Cebpz: (TS22, RT-PCR) PMID:8604343; (TS20, RNA in situ) PMID:8604343; 11 more
- Ncdn: (TS18, northern) PMID:10231559; (TS23, northern) PMID:10231559; 2 more
- Maz: (TS25, RT-PCR) PMID:35149920; (TS17, RNA in situ) PMID:9986727; 10 more
- Mmp2: (TS18, northern) PMID:8743942; (TS23, northern) PMID:8743942; 4 more
- Acer2: (TS15, western) PMID:29401619; (TS15, RT-PCR) PMID:29401619
- Dock5: (TS16, northern) PMID:18820033; (TS20, northern) PMID:18820033
- Bckdk: (TS20, RT-PCR) PMID:9611264; (TS26, RT-PCR) PMID:9611264; 11 more
- Twist1: (TS13, northern) PMID:7547472; (TS13, northern) PMID:1840517; 31 more
- Otud6b: (TS20, knock-in reporter) PMID:28343629
- Erp44: (TS20, knock-in reporter) PMID:25332179; (TS15, knock-in reporter) PMID:25332179; 2 more
- Taf4b: (TS15, RT-PCR) PMID:27026076; (TS13, RNA in situ) PMID:27026076; 1 more
- Mrps28: (TS13, RT-PCR) PMID:32987154; (TS11, RT-PCR) PMID:32987154
- Mtpap: (TS09, RT-PCR); (TS13, RT-PCR); 1 more
- Egr1: (TS15, northern) PMID:2351070; (TS20, northern) PMID:2351070; 7 more
- Lemd3 (LEM domain containing 3): (TS12, knock-in reporter) PMID:18697220; (TS12, RNA in situ) PMID:18697220
- Cyp27a1: (TS10, RT-PCR) PMID:12745259
- Dcp2: (TS20, western) PMID:33813271; (TS17, RT-PCR) PMID:33813271; 4 more
- Rbl1: (TS21, RNA in situ) PMID:9150384; (TS26, western) PMID:12627794; 10 more
- Fermt2: (TS21, RT-PCR) PMID:16876785; (TS20, RT-PCR) PMID:16876785; 9 more
- Ski: (TS20, western) PMID:12435627
- Cfap144: (TS12, RT-PCR) PMID:29992973; (TS12, RNA in situ) PMID:22008794; 1 more
- Cenpf: (TS13, northern) PMID:10373470
